Set: nes
Organism: Homo sapiens
Source: Harmonizome dataset HPA Cell Line Gene Expression Profiles
Set type: cell line
Association: gene-cell line associations by differential expression of gene across cell lines
Measurement: gene expression by RNA-seq
nestin. This gene encodes a member of the intermediate filament protein family and is expressed primarily in nerve cells. [provided by RefSeq, Sep 2011] (NCBI Entrez Gene Database, 10763)

High expression (1163):
ALKAL2 UBE2E3 FGFBP3 KCTD10 CYP26A1 WNT2B SENP7 CRB2 CSPG5 TMEM178A HMGCS1 INTU PTPRA TIAM2 FZD3 QKI RFTN2 ZDHHC17 HMGCR DPY19L3 SPARCL1 EXTL3 FBXO10 NLGN2 MAPK10
RFX3 NR2C1 PHF6 APOLD1 PCDHGB6 GABBR1 TIA1 RIC8B SKIDA1 WSB1 EPHA3 KIF1B NCKAP5 NLGN3 COL3A1 SMAD4 ACMSD TRIM62 SYT2 QRICH1 IKZF4 ATP1A2 HCN3 PIMREG LPL
PTPN13 TSLIG3B SELENON PSRC1 PRTG A2M COL2A1 ATAT1 WDR27 PPP1CB BICRA TUBA1A CLEC18A ANKRD50 BDH2 B3GLCT SC5D POLI CLEC18C ACAT2 IDI1 SRGAP2 EPCIP TNPO1 C9orf72
WNT3 NCALD UBTD2 DOT1L MTTP IVNS1ABP LMBR1L MAP4K3 COL11A1 AFDN POGZ TTYH1 LAG3 SFRP2 VASH1 PLEKHG2 TGIF2-RAB5IF PRMT2 ATP1B2 JAM2 TTC21B KDR GPRASP3 DDX17 PANK1
GBX2 PPP4R1 TSPAN11 BAZ2B KDM3B NAA40 TP53BP1 ZMYM3 TBCK ADGRL3 GDPD2 FZD1 PARP11 NKTR MN1 MAP2 PCDHGA3 ZNF154 NAA16 CALCRL CALB1 GRIA4 RBM5 PRRT2 RUFY3
ZNF436 KIAA1958 S1PR3 LRRC27 CHD7 APLN DCHS1 REM2 SHC3 PBX2 DIP2A USP11 RABL2A DDHD1 ZBTB22 ZNF821 ZBTB5 GPM6A TMTC4 KBTBD4 POU3F2 ABI2 POU5F1 CKAP5 MYL5
ACVR2B LRRC17 LIFR TNFRSF10B SREBF2 ZSWIM6 SMARCC2 KLHL9 MAGI2 ZNF251 SOX2 IFT81 CDON NID2 HSDL1 SLC12A2 WNT8B UBE2R2 SANBR SPRED1 PCDH18 LRP4 AHCYL2 DPPA4 PIF1
LRP2 IGDCC4 GPM6B ARGLU1 SPAG7 CYTH2 CRISPLD1 RGS5 ARL6IP6 FRZB TRIM24 KLHL22 SHBG ANKHD1-EIF4EBP3 NHLH1 MVB12B HDAC6 SCUBE3 PTOV1 RAB40AL RNF146 ZBTB12 TMEFF1 MATCAP1 SLC35E2B
PGM2L1 BAALC C22orf15 KLHL7 INPP5F HECTD2 TTC3 PIP5K1B MSL1 NETO2 KNTC1 SPATA13 SYNGAP1 NR2F1 SNCAIP CRYZL1 MID1 PGAP1 ARHGEF40 GNRH1 CETN3 ANGPTL1 GDF11 CCNJ ACIN1
ZNF362 CCDC93 SNN EIF4G3 FSIP1 METTL3 ZRANB1 SRR SIPA1L2 ABCA8 ROBO3 ANKS1B PANK3 MARCKS HNRNPDL DLGAP5 MROH8 LUC7L BBS2 PIP4K2B ANKRD45 C8orf58 BMPR1A NELL2 TCF12
ZNF532 ABCD4 ZNF625-ZNF20 TMEM8B MRAP BACC1 TMTC2 LMOD3 VAMP2 CDKN1B NTRK2 POMT2 STX16-NPEPL1 POU5F1B APC2 APCDD1 TPGS2 LIN28A PCDHB15 NISCH RAB40A TMSB15A NNAT ZNF345 ZC3H12B
RARRES2 FXYD6 TAF6L SPDYA DNALI1 CEMIP2 TMSB15B MUC12 EFNB3 PRPF39 KATNBL1 ZNF254 DDAH2 GPC4 PJA1 CDC25C TTC28 CYP46A1 FBXO16 FBLN7 EDNRB TEKT2 STRIP1 VEZF1 REC8
SUGP2 YPEL4 AGER CCNT2 CFAP92 PHF1 TMEM151B PDPN DZIP3 CA14 THAP9 ASAP3 FBXO11 SESTD1 PTBP2 SFRP4 TIMELESS ZNF197 USH2A ZNF565 GPC2 SLC35F1 ADH5 SKA2 KCTD1
TECTA SUPT20H HDHD2 CDH4 CPT1C PTN ZNF618 NYAP1 PLEKHA8 MAP6 KLF3 E2F5 PI15 HSD17B7 HDAC2 FDFT1 PNISR NXF1 ST3GAL3 C18orf54 CDK17 SRGAP3 NCAN KCTD6 FDPS
LIX1 RPAIN SSUH2 SAXO4 PTX3 C1orf54 STARD9 TNKS2 SEC61A2 TSPYL4 SUPT3H RGMA SESN3 GPR162 CTDSP2 HNRNPH1 TUBB2B PUDP MPDZ STK36 BCL9 NPHP3 NHSL1 ARL3 MARCHF6
SEMA6C ZNF69 LGI2 ENPP2 CDO1 FREM1 CASD1 EPHA4 CLEC18B TLE4 CBX1 DNAJB5 NHSL2 MSANTD2 SPOCK1 PXDNL S100B MAP2K4 ILDR2 ADGRL4 SORBS2 ACRV1 POU3F1 PHF23 ATF7IP
MED17 SEZ6 GSTA4 MORF4L1 THAP2 SMIM17 SMARCAD1 ZNF624 SVBP PLCD1 ASGR1 IGF2BP3 VCAN BCORL1 GNB3 MAGED2 WLS KLHDC8B POSTN ITSN1 ZNF738 SEPTIN2 PCDH19 TMEM88 NDUFS4
SRGAP1 SAMD14 CREB1 KIAA1755 DPF1 THOC1 FAM219B FUBP1 LLGL1 SCN8A SS18 PLAG1 AKAP8L PCDHGB4 PEG10 KIAA0753 DISP3 GPR75-ASB3 ING4 ARK2C ACAD11 INTS8 ZNF514 MARK4 TRDMT1
LCORL APAF1 ADD1 PDE1A DCLK2 AGPAT4 ADGRV1 OAZ2 PLCH1 SPRY1 VCAM1 ZNF423 MEX3A GABARAP UFSP2 CLIP3 TUBB2A ARL4A FNDC3A CCDC150 DOCK1 PLCG1 CAMSAP1 PHLPP1 CCNG1
RBM4B PTK2 GALNT16 KLC1 TNKS ZMYM4 ZNF77 CENPF VANGL2 LRRTM2 DRP2 NASP SERPING1 RABL2B MYEF2 SALL2 SLC35E2A FIGN GREB1L ITPRID2 POU2F1 KIF20A PON2 ZNF302 SPA17
ZNF19 CELSR2 PTPRD PCDHGA10 RCOR2 EFNA2 CFAP276 CNIH2 MTSS1 CCDC14 EWSR1 RNF214 ARHGAP28 MUM1 STON1 TEAD2 CPNE4 IP6K2 HEPH SPAG8 PLB1 EPHB1 SDK2 PHACTR4 DCC
RIPOR2 DLG4 TNRC6A CENPK YWHAH-AS1 CRABP1 B3GALT2 FKBP3 FGFR1 CDC7 PXYLP1 CHD6 WASF3 RTTN CCDC102B MYH10 MIS12 SLC26A10P THBS4 FAM107A ZNF418 LSAMP ABCC9 PLP1 BBS4
PJA2 ILK MYOZ3 TCEAL5 NOVA2 AKIRIN2 TCIM DICER1 CKAP2 NECTIN3 ST8SIA1 FSIP2 HFM1 HP1BP3 CGNL1 LHFPL6 LRIG1 TMEM97 KCNAB3 SCHIP1 TRIM45 PPP2R1A DBF4B SMOC1 UNC80
SPATA6 WSCD1 NHLRC2 DPYSL5 HACE1 CACHD1 THBS3 DENND5A MSMO1 EFNB2 RGMB MLLT11 HSD11B1L TGFBR1 UNC5C RNF2 ACTG2 CSRP2 GNG5B TLCD5 KIDINS220 RNF38 TRIM5 SARNP DENND2B
IFT140 PDZD4 POGLUT2 NES PIPOX FYN GULP1 MAN1C1 SQLE ZIC2 HNRNPH3 RCN2 VAT1L IMPG1 PTPRZ1 AXIN2 MAML1 EMILIN3 FADS2 MARCKSL1 ZBED6 PET100 ARMC2 PCDHA2 TMPRSS5
H2BC9 MPIG6B PLAGL1 ZNF846 GPRASP2 CADM4 BLTP1 DDX39B LAMA1 F13A1 SEPTIN11 VEZT CNTNAP3B SNRPN STOX2 RHBDL3 DLEC1 RBFOX2 ZIC5 NONO BEND3 ZNF268 NUAK1 PAPPA-AS1 CLASP1
ZNF48 SOBP FAT4 KIF5C IL17RD PHC1 PHC2 CCDC146 PDCL QTMAN CAMKV FAM184A OSGEPL1 KLHL25 MYL6B KANSL1L LIPG ARL5B NXN LRRN1 USP54 ARID1A RGCC ZBTB26 SBK1
ZBTB9 DENND2A LRRC37B PURG BUB1B ACTR1A TOP3B MATR3 KCTD17 CAVIN4 MIR1915HG CLCN6 UBXN7 WDR86 TAGLN3 SH3PXD2B TRMT9B GBA2 GNG3 FNBP1L ZNF260 CCDC184 PROM1 CPLANE1 ZNF117
KCNC1 AMPH GPRC5B ZKSCAN8 TSNAXIP1 ZNF517 FAM180B SMARCD3 CPXM1 KDM5B CTNNB1 CLHC1 IFITM3 DMTF1 EPM2AIP1 ADAMTS12 HIP1 RXRB CSRNP3 NREP DGCR8 IRAG1 PIK3R3 FEZ1 HSDL2-AS1
HAUS1 LRRN3 TRIM71 PLEKHA5 GLI3 ARHGEF9 PDE3A ANKRD6 TMEM121B SLC24A5 TTLL1 RFX7 ARHGEF39 ADAMTS9 POMZP3 TENM2 CNOT6 BOC CP YPEL1 KIAA0408 PHF12 RBM15B EIF4ENIF1 ATXN7L3
RING1 ZNF462 CHD1 ADNP ADGRL2 FGD6 NCBP3 TAS2R31 ARMH4 ROR2 PCMTD1 MAP3K4 CSRNP2 ERI2 PPP2CB SCRG1 CHRNB2 VASH2 ZFP90 CENPV AIF1L HSBP1 MRPS6 NKAIN1 TSPAN18
ZGRF1 SEMA6A TCF7L1 POLA2 BMP5 RPL17-C18orf32 ZNF280C CSTF3 CECR2 ZNF606 EPN2 SLC25A18 PIANP DACT3 TCAF1 NUTM2D SPSB4 SDC2 CCNL2 SPAG16 SECISBP2 RTF1 PCGF3 SLC6A16 SAP30L
ARMCX4 CTNNBIP1 MAF ZNF385B DKKL1 DPYSL4 PTCH1 AGO4 DOCK7 CBX5 MAP7D1 NFYB LRRC4 CMTR2 ERBB4 CPT1B CERK XPR1 LSS TCN2 COTL1 MMD GPR19 SHF FLRT3
HYDIN MEIS3 WNK3 RSPRY1 GPR37 RGS9 LDAH RHOJ SEMA3A SULF1 TMEM204 LAMC3 LEPROTL1 AHDC1 LRCH3 CPAP EXOC5 HSF2 CORO2B PBRM1 ATP6V1G2 USP46 TMEM150C FABP3 MAN2C1
STARD4 PHF21A VGLL3 ZFHX3 NPAS3 TRIM2 ZNF132 PHLDB1 CALB2 ARL10 ATRX CBL GADD45G APLNR ZNF445 TIAL1 PAPPA ADCY2 PEAK1 ZEB1 EVL SETD5 CNTNAP3 PKDCC CUBN
TMEM169 LIG1 SUV39H2 PTMS CBR4 ZBTB46 LRRC75A CPNE2 SLIT2 ZNF740 SRRM2 SETBP1 SCN11A CDH5 ELAVL2 CHKB ZNF449 ZBED8 ZNF519 GOLGA6L9 FZD7 NSD2 SPIN2A EFNB1 STXBP5L
FBXW11 ISYNA1 SELENOW FGGY LIN52 DVL2 ERCC6L2 IGSF5 GUCY1A2 RTL5 SAE1 IFITM1 ZNF827 CUL7 CNN1 GDI1 C2CD5 LPAR6 POLDIP3 AKAP1 DNAJC18 NOTCH3 PPT2-EGFL8 TRAF6 ZNF34
FNDC4 LINGO1 ARHGAP21 ULK2 ARHGEF25 FSD1 PNPLA3 CUX2 MAGED1 NAALAD2 NKD1 EGFL8 RASL11B ZNF649 CHTOP RCBTB2 AR ZFP14 ZMYND8 KNOP1 SALL4 PKNOX2 HNRNPK RBM12B COL5A2
ZNF608 ARHGAP19-SLIT1 ZNF71 PNMA2 CDH6 SHROOM3 SEMA5B SDHAF4 DTX3 PCDH17 MASP2 GALT SLC22A17 CCDC40 ZC4H2 MED14 PKIB FADS1 ANKFY1 TMEM237 FRMD4A SFPQ WBP4 PLK4 ZNF43
SRSF12 PLEKHG1 NLGN4X FAM131B ATXN7L3B NECAB2 SLC35A5 CCDC80 PCDHGA6 TRO SLITRK5 CIPC CCAR1 ZNF354C RBMXL1 CMTM3 IGFBPL1 DYRK1B ZNF91 ACVR2A ZNF223 CDHR3 CAND1 ZNF516 CLSTN2
DCP1B HOOK3 JAM3 DRAXIN CD93 MASTL KIAA0232 DMD MSH5 UNC119B AVIL DTX4 CSTPP1 F10 CNPY4 NSMCE4A TMEFF2 ADAMTS7 ST6GALNAC5 FOXP2 CCDC81 ENY2 TICRR GLI2 BEND5
TRIM61 USP47 GAL3ST4 OLFML2B SSBP2 FREM2 PSD3 HS3ST3B1 ZBTB39 ZFAND3 MBTD1 NUDT10 EP400 YLPM1 TNIK ZFPM2 SMARCA1 IPO9 EGR2 PKD2 SDC3 ZKSCAN2 SNAPC3 ZNF710 LGALSL
WDR48 N4BP2 TMEM47 ZNF594 SFRP1 MAML2 GLOD4 CUEDC1 ANGPTL3 LCTL LMNB1 PPP2R3B XXYLT1 LRRC10B MAGED4B HPF1 ARID3B GLB1L ZNF708 MSI1 MAGED4 ZBED5 ZC3H12C STAU2 ZNF555
HDX MIB1 YWHAZ RBMX CDH24 TAOK1 APLP1 HMGB3 RNF157 DAPK2 VPS45 MEGF8 LRP6 KLHL4 BRSK2 ADAMTS3 RND2 RBM12B-AS1 TCF7L2 ZC3H11A SMARCD1 RSRC2 GJC1 PTPRG ZNF84
CTNND2 IQCK MYO16 RAD54B UBE2D1 BRPF3 PCDHB5 ZNF629 NBEA SERAC1 AGTPBP1 ZFYVE16 CCND2 TEX9 ZNF561 GORAB GPR137C CHAMP1 CENPE IGDCC3 PARP2 AADAT KPNA1 JAG1 TAL2
ENTREP2 BGN GSTCD QRICH2 HOXA2 HNRNPLL PTPRN2 NINL C21orf58 ACTA2 CEP162 SOSTDC1 TLL2 ZNF397 GTF2I KBTBD6 KDM4D THY1 PHF20L1 SPRY3 HACD3 HS2ST1 MATN3 CARF B3GALT1
CHRM5 FBLN2 NCK2 B3GAT1 PABPN1 KRABD2 NAB2 RNF145 APBB1 RSF1 RBPMS2 PWWP3B FAM161A

Low expression (1047):
PSMB9, LAMB3, HLA-F, IFI30, DENND1C, CD55, TICAM1, C10orf95, LTBR, TDRD7, ZC3HAV1, ZNF248, NOC2L, PTPMT1, MRM1, JOSD2, MRPS12, RPLP1, IMP4, PGK1, RPUSD1, DOHH, MT1X, RAD50, AP5Z1,
C15orf61, NOCT, TUBA4A, DHX37, TRMT61A, TRMT2B, NME1-NME2, SGK3, NACA2, PEX16, CEBPB, ZBTB7A, IRF1, ADRM1, TRIM14, ZNF593, IRAK1, ELL, ZNF524, ATP5F1D, CD164, ZNF628, MFSD6, MROH1, USP36,
NOP16, C3, BORCS8-MEF2B, FAM120A, MRPL24, SEPHS2, DCAF4, ALDOA, H3-5, DNAJC2, MZT2B, FAM174C, ATAD3C, UBL4A, IMP3, KICS2, GNPTAB, TXNRD2, SMARCD2, EXOSC5, BHLHE40, MYBBP1A, SLC25A19, DDTL, ESRRA,
RAB29, NR1H2, RNH1, MTG2, MED10, POLR2L, EFHD2, HPCAL1, TAP2, TPRA1, ALG3, SLC39A11, CISD3, IMPDH1, SLC25A39, FOSB, FAM120A2P, VCF1, SLC35E1, HLA-G, ABHD14B, MAN2B2, ZDHHC4, ATAD3A, GPI,
EBNA1BP2, POLR1G, NDUFS7, TRAPPC5, TOR3A, ZNF622, MZT2A, MAP3K5, UTP25, SRPRB, ZNF598, SLC7A5, CLUH, KRT15, APOL1, EVPL, IL2RG, MX2, CASP4, RGS9BP, OAS1, IRF5, TACSTD2, HSPA6, ANO9,
ALG1, TNIP2, IFRD2, ELK4, CAPN15, LIMS1, AJM1, TMEM182, PURA, IDH3A, RUNX1, TAP1, ZNF394, RAB5IF, MRPL4, NIPAL1, GUK1, NCLN, UHMK1, NFKBIB, ITSN2, PMM2, PPP3CA, APRT, DNASE2,
AIMP1, LSG1, TMUB1, NANS, LRRC59, RABGAP1L, XRRA1, RRP12, PDF, PLP2, NOL10, HSPA9, STARD5, PPP2R5A, FBXO9, TFB2M, CCDC9B, HNRNPCL1, MGAT2, P2RX4, NOP14, BID, NCOA7, DDT, TRADD,
NOB1, MAPKAPK3, ZFAT, AATF, PTRH1, CD2AP, FBXW5, IKBKG, JTB, ESYT2, STX3, PLA2G12A, MAFK, IL10RB, BCAP31, NR1D1, TNIP1, CIB1, LDHA, NR2C2AP, SCNN1A, MPZL2, KRT19, TRIM29, CXCL8,
GJB2, SLC26A1, IL15RA, OAS2, GATA3, SERPINA1, FCMR, TMOD1, FOXD2, DDX3Y, HPS1, SLC35F2, OXSM, SPR, ZDHHC12, KLF9, GRPEL1, FOXD4, GTPBP6, FBXL8, RPS21, HLA-C, SCO2, ARPC1B, JUNB,
FBXO4, SLC52A2, HM13, KTI12, PNPO, NIPAL3, MCCC1, ADCK2, ZNHIT2, USE1, FTSJ1, GFM1, COX14, HSF4, DAPL1, TXN, RPL36, RAC2, RNF126, TMED2, FEM1A, ELOVL1, VSIR, CYB561A3, POLD4,
DAP3, SSH3, SLC25A45, DDX21, NHP2, GRK6, GPNMB, DNPEP, SCX, SDF2L1, PNO1, MAP2K3, DDX27, NUDT18, DNAJA3, EXOSC4, C2, DCAF6, CYB561D2, RASGRP3, SLC38A10, GSTK1, DHRS3, COMT, BUD23,
LLPH, KCTD18, GPAT3, PROCR, CCDC85B, GMDS, ATG4A, DPP9, SLC39A14, KIAA2013, MRPS11, DDX54, RPL24, PYCR2, AVPI1, ITGB7, PRKCD, TRIB1, LSM12, EEF2, RSL1D1, STEAP3, FZD5, LYRM7, NFS1,
SQOR, LETM1, FXYD5, MIMS1, PSMD12, MRPL41, GLRX2, RGS10, SFXN4, RASSF7, RINT1, RRS1, PDXDC1, U2AF1L4, DDX49, MR1, TC2N, ABLIM3, CTAGE8, POTEM, HOXA5, CTAGE4, EHF, PRR15L, POTEG,
AGBL2, HOXB9, C8orf44-SGK3, HLA-DRB1, OSR2, AZGP1, H2AC7, MAP3K7CL, IRF6, TMEM238, RUNX3, URB1, MRPL40, RUVBL2, TTLL12, UBE2D4, B2M, PPP6R1, JADE2, NIPSNAP3A, ZBTB7B, TMEM192, TLDC2, DHRS2, MRPS24,
LRRC58, MYD88, TMEM54, MYC, C1GALT1, CCDC86, UXT, RITA1, BECN1, SLC35A2, MCRIP2, ATP6V0E1, WDR36, ASCC2, FMNL1, SLC44A1, ABHD17A, ASPHD1, RNPEPL1, NOMO3, CRYBG1, C1orf53, MRPL53, MDH2, CTU1,
GNL3L, DDIT3, MPC2, PUS1, ZDHHC23, TMEM41A, RPS19BP1, WDR81, ATP5F1EP2, NAA20, RAD23A, RAD51D, ARF6, ETF1, FAM91A1, LONP1, ORAI1, TRAPPC3, LRFN1, SLC1A5, SLCO4A1, RCAN3, RPL31, RIOX2, ZC3H12A,
TSSC4, NPLOC4, FYCO1, RPL18A, C19orf25, WDR18, MLKL, COA6, UAP1L1, NPM1, ACOT8, PTER, SIAH2, METTL13, THUMPD2, GPATCH4, OSTF1, BLOC1S3, GBP3, EEF2K, SLC30A5, PPAN, CYC1, ANXA11, ARRDC2,
SPAG1, SYNGR2, CCDC124, ARFGEF3, ECSIT, PRR7, PES1, ANTKMT, TMEM267, ITGB6, KLF8, LAD1, PITX1, FYB1, HOXC4, HOXC6, TMCO4, CYP2S1, SAMD11, TRIM38, CLTB, TAGLN2, FRK, SIRT7, PCK2,
YDJC, EPRS1, LYZ, GHDC, BOLA2B, ZNF787, H2AC19, UTP14A, AIMP2, CLPB, SDF4, ARPC5L, HLA-E, TFRC, CEP20, METTL26, MICAL2, SLC10A3, PPAN-P2RY11, COQ10B, GNB1L, SDHB, EIF6, REXO1, FRMD8,
HACL1, RASSF3, PGAM5, YIPF2, TAPBPL, RCCD1, BRMS1, ADCY7, EXOC8, TMEM266, AFG3L2, NIT2, STX4, RNF6, RSRC1, GAK, HSPBP1, FBXW4, LINC01588, MID1IP1, DNAJC6, ATP5MGL, URGCP, AURKAIP1, SLC22A5,
RRP1, POP4, RHOG, RMC1, NOMO1, TBC1D25, NME3, RABEP2, ASB7, CAPG, CPTP, DTX3L, TIMM44, IPO4, SAMHD1, POLDIP2, TEX264, TBL3, KLF16, RPL28, PRR13, TRUB2, GPD1L, MRPS10, FARSA,
PLEKHM1, NOMO2, ELOVL7, SH2D2A, MRPL34, KLHL21, GADD45B, ITGB4, EDEM2, DNLZ, P2RY11, IL15, PTPN18, NIPA2, PNP, IQGAP1, TSHZ1, RPP40, SLC16A6, SRM, MTIF2, TRMO, H3C4, ISOC2, CSRNP1,
PIM3, TRABD, CFI, HOXA10, ANKDD1B, PTHLH, IL18, HOXD8, LCN2, P2RX7, KRT17, TRPM2, TTLL13, ANGPTL6, TFCP2L1, CD22, FXYD3, MAFA, TNS4, H3C13, C19orf33, CCL5, PKP1, XDH, OASL,
HOXC9, TBX3, ARHGEF35, HOXC10, OSGIN2, C1QL3, FAAP100, PARP3, ZNF282, VDR, PKNOX1, ZNF747, RNF113A, ACOX1, RPF2, UBIAD1, GDPGP1, CMC1, MRPS2, REXO2, MTRNR2L8, NUBP2, COMTD1, MTRNR2L12, ZMPSTE24,
ZDHHC24, TAF4B, CRCP, ANXA4, TSFM, SP100, NAT10, ECE2, KCTD5, RPN1, SPRYD3, MAX, TYW1, MYDGF, STK26, NAMPTP1, HLA-B, RPLP0, ZPR1, ABCC1, CDIPT, H2AC18, ISL2, MBNL1, SP110,
DHRS4L2, RPS9, LIN7C, ATAD3B, GFUS, NAGPA, NOA1, TMEM35B, RASSF5, TSC22D4, GCLM, FUCA1, MANBA, PET117, TPGS1, ATP5MC1, TRIB3, CLDN4, GADD45GIP1, SPNS2, WDR55, HPRT1, TANGO2, DPP7, PSMB10,
ARHGAP27, RPL12, TRIM47, PHC3, TMX2, ARHGEF18, SCAND1, ARHGAP45, APOL3, EIF4G1, MPG, GALK1, APOL6, NAA30, CASP10, BOLA3, ADGRE5, IRF2BP1, TACO1, TIMM50, TXNL4B, CCDC125, LMO7, RRP8, SSR4,
FBXL22, NOP58, SERINC3, ETFB, REEP5, VAMP7, STAT1, CFAP45, ADIPOR1, GCC1, TNNT1, AP5B1, ELK1, MBD3, COX10, DNPH1, HOXA13, GCNT3, EVI2B, OSCAR, CD53, JSRP1, GNA15, KRT16, CYBB,
MT1F, MYRIP, GALR2, B3GNT3, CYP4F11, GIMAP2, FOXA1, TINAGL1, MAGEA3, MAGEA6, GJA3, SECTM1, SLPI, IFNLR1, CEACAM6, KRT81, HOXC13, GBP4, ANXA8L1, H4C16, RPS4Y1, IFI35, GTPBP10, EPSTI1, C5AR1,
KDM4C, EPN1, RPS5, MRPL17, PWP2, MYEOV, CARNMT1, NDUFA10, NLRX1, TRAF3IP2, TXNDC11, PTDSS1, MED26, CLN6, COASY, ANAPC2, TAF9, MRPL12, TERT, LYAR, PDCD2L, MRI1, KLF5, NLRC5, EIF3I,
UBA52, COA4, OXLD1, ABHD15, NCEH1, TELO2, CSF1R, MPZL3, NF2, MVP, TMED3, TMEM205, CBFB, SRXN1, GPR160, ADAT3, RPS28, TRIM25, TUBA3D, PRPS2, GPR146, UBXN6, SHLD2, WDR74, DLD,
UPF1, SCAMP3, PIEZO1, WDSUB1, NOC4L, SBNO2, NDUFB7, MTHFS, TNK1, YWHAB, SFN, ZNF296, DPH2, NR3C1, TSPAN1, GSPT1, SQSTM1, LMNTD2, BOP1, SURF6, NMI, NOL8, AMDHD1, SSNA1, USP8,
ICOSLG, ADISSP, NDUFV1, PTGES2, TASP1, PAXIP1-AS2, TMEM208, CD27, FCRLB, PSMF1, ZNF408, EPHB6, FASTKD4, MMADHC, SLC25A5, MALSU1, NDUFAF6, GJD3, SKAP2, ATG101, GLS, DUS1L, CKLF, STXBP5, VCPIP1,
FAU, MECR, CASP8, SELENOF, TNFSF10, TBC1D2, AP5S1, NABP1, NAMPT, ZNF865, REXO4, AUP1, TOR4A, PDE4A, KCNK7, C7orf25, MFSD1, ACP5, ADSS2, PSMB8, PRDX4, GOLGA8G, WNT10A, SERPINB5, CYTH4,
HOXA7, HOXA6, LRRC15, KLK14, CAGE1, CREG2, IGFALS, EREG, KCNK9, DAND5, GLTPD2, BIN2, ANXA8, NPC1L1, IGFN1, NOTUM, LRG1, MUC5B, IL22RA1, CLDN9, FCGR2A, HLA-DRA, SLAMF7, RASAL3, SELL,
KDM5D, APBB1IP, ALDH16A1, ZNG1C, MEF2D, TCHP, NIP7, H2BC18, MTHFD1, RBCK1, COA8, PAM16, LIMS3, PLAAT4, CD320, PPARGC1B, EIF3M, TM4SF1, ABTB1, REX1BD, MED21, ROMO1, TMEM120B, BOLA2, SCFD2,
NACC1, EFCAB14, ARFGEF2, SCAMP2, DAZAP1, OAS3, AP1G2, RBM42, RNASEH2B, NLRP9, NFIC, NICOL1, TWF2, TSSK6, NMD3, UTP15, LRFN4, DHX58, DTNBP1, GLMP, ALKBH3, TCIRG1, RPL27, NFATC2, PITRM1,
APEX2, PHB1, MRPL46, STPG1, ENDOG, RFESD, DUSP10, CCNQ, RCL1, OSGIN1, WDR46, UTP23, PNPT1, NAT1, OGFOD3, ZNRD2, PSMA5, MRPL2, ZBTB24, SLC38A5, RHBDF2, TMEM33, PLD6, EIF2A, EEF1B2,
RASSF1, FSAF1, CBX4, PFDN2, SLC25A44, LAGE3, DGAT2, ZBTB11, GET3, MTDH, OMA1, KREMEN2, OAZ1, IDUA, SLC15A4, ELF4, AMFR, TRIM11, ARFRP1, TXNDC5, POLE3, TSLIG3A, TBX2, DDX39A, SLC39A4,
UCHL5, PNPLA2, SPON2, CCPG1, RIOK2, ABHD6, TSACC, LRP5L, PRICKLE3, RPL26, CCDC88B, XAB2, RPS6KA4, SLC25A38, CPEB3, KRT8, THAP7, TATDN2, TALDO1, GHITM, MRPL55, RAD9B, SIVA1, SSU72, ITPR1,
DYNLT3, HOXA11, GJC3, SERPINB2, VAV1, HLA-DQA1, ALOXE3, DRD4, AKR1B10, MAGEA2B, PHOSPHO1, KRT14, KRT13, KCNJ13, SLC34A3, SNHG28, PITX2, CD33, HIGD1B, HOXB6, HOXB7, HOXB4, IL18R1, JCHAIN, HLA-DRB5,
LBX2, VRK2, MAGEA2, SACK1A, CLDN3, HOXC8, PRR15, IL1RN, GSTT1, ALOX5, GATA6, GPR37L1, GBP5, DKC1, CPZ, USP9Y, CTSC, METTL8, IRAK4, WNT10B, RRP9, DDX31
